Organism: Homo sapiens
Source: Probes & Drugs

Targets (9):
- DAGLB (diacylglycerol lipase beta): inhibitor; cellular pActivity 7.22
- LIP1: biochemical pActivity 4.12
- KMT2A (lysine methyltransferase 2A): biochemical pActivity 5.05
- FAAH (fatty acid amide hydrolase): biochemical pActivity 5.65; cellular pActivity 4.16
- ABHD16A (abhydrolase domain containing 16A, phospholipase): cellular pActivity 4.64
- MEN1 (menin 1): biochemical pActivity 5.05
- DAGLA (diacylglycerol lipase alpha): inhibitor; biochemical pActivity 4.19; cellular pActivity 5.3
- PLA2G7 (phospholipase A2 group VII): cellular pActivity 4.96
- NCEH1 (neutral cholesterol ester hydrolase 1): cellular pActivity 5.0

Compound: RHC 80267
